Organism: Homo sapiens
Source: MSigDB 2026.2.Hs, WikiPathways

Members (18):
ARSD ARSL COMT CYP1A1 CYP1A2 CYP1B1 CYP3A4 GSTA1 GSTM1 NQO1 STS SULT1A1 SULT1E1 UGT1A1 UGT1A3 UGT1A6 UGT1A9 UGT2B7

Gene set: WP_ESTROGEN_METABOLISM
Estrogen metabolism
Exact source: WP697
